Organism: Homo sapiens
Source: DisGeNET, all sources
Class: Disease or Syndrome

Score below 0.1, mostly text-mined (12):
- MUC5AC (mucin 5AC, oligomeric mucus/gel-forming)
- CLU (clusterin)
- CCR5 (C-C motif chemokine receptor 5)
- MUC1 (mucin 1, cell surface associated)
- PAX6 (paired box 6)
- SCNN1B (sodium channel epithelial 1 subunit beta)
- TAC1 (tachykinin precursor 1)
- TGM1 (transglutaminase 1)
- THBS1 (thrombospondin 1)
- TNF (tumor necrosis factor)
- MUC16 (mucin 16, cell surface associated)
- NPS (neuropeptide S)

Disease: Ocular surface disease
UMLS: C1557335
